SW1573 LUNG
Homo sapiens, Enrichr library Cancer Cell Line Encyclopedia

Set type: genes highly expressed in a cancer cell line relative to other lines
Resource: https://portals.broadinstitute.org/ccle/home

Genes (121):
- ZNF345 (zinc finger protein 345)
- ZNF680 (zinc finger protein 680)
- ATP6V0A4 (ATPase H+ transporting V0 subunit a4)
- GZMB (granzyme B)
- IGFL2 (IGF like family member 2)
- LRTM1 (leucine rich repeat transmembrane protein 1)
- LOC51145
- DNMBP (dynamin binding protein)
- TESMIN (testis expressed metallothionein like protein)
- LINC00327 (long independently transcribed non-coding RNA 327)
- LOC100506895
- CACNA2D3 (calcium voltage-gated channel auxiliary subunit alpha2delta 3)
- ZMYND10 (zinc finger MYND-type containing 10)
- OOEP (oocyte expressed protein)
- BCL2L15 (BCL2 like 15)
- LOC100268168
- RASGEF1C (RasGEF domain family member 1C)
- ASB4 (ankyrin repeat and SOCS box containing 4)
- PSG4 (pregnancy specific beta-1-glycoprotein 4)
- SH3BP5L (SH3 binding domain protein 5 like)
- TTC29 (tetratricopeptide repeat domain 29)
- ZNF540 (zinc finger protein 540)
- MAMDC2 (MAM domain containing 2)
- CACNG8 (calcium voltage-gated channel auxiliary subunit gamma 8)
- ABCA11P (ATP binding cassette subfamily A member 11, pseudogene)
- ADRA2C (adrenoceptor alpha 2C)
- HOXB8 (homeobox B8)
- WBP1L (WW domain binding protein 1 like)
- ZNF300P1 (zinc finger protein 300 pseudogene 1)
- ZNF582 (zinc finger protein 582)
- ZNF678 (zinc finger protein 678)
- PSG2 (pregnancy specific beta-1-glycoprotein 2)
- GBX2 (gastrulation brain homeobox 2)
- MPP4 (MAGUK p55 scaffold protein 4)
- MAPK9 (mitogen-activated protein kinase 9)
- ZNF461 (zinc finger protein 461)
- LINC02901 (long independently transcribed non-coding RNA 2901)
- ZNF519 (zinc finger protein 519)
- NT5DC3 (5'-nucleotidase domain containing 3)
- ZNF117 (zinc finger protein 117)
- PHF7 (PHD finger protein 7)
- LOC386758
- ZNF568 (zinc finger protein 568)
- ZDHHC18 (zDHHC palmitoyltransferase 18)
- LOC100505942 (uncharacterized LOC100505942)
- ZNF571 (zinc finger protein 571)
- SLC13A5 (solute carrier family 13 member 5)
- MAGEB3 (MAGE family member B3)
- GPATCH11 (G-patch domain containing 11)
- ZNF569 (zinc finger protein 569)
- ADGRG2 (adhesion G protein-coupled receptor G2)
- LOC100505715
- PRDM16 (PR/SET domain 16)
- SNAP47 (synaptosome associated protein 47)
- ZNF10 (zinc finger protein 10)
- CNNM1 (cyclin and CBS domain divalent metal cation transport mediator 1)
- CASS4 (Cas scaffold protein family member 4)
- MYL2 (myosin light chain 2)
- KIAA0825 (KIAA0825)
- ZFP30 (ZFP30 zinc finger protein)
- KCMF1 (potassium channel modulatory factor 1)
- PSG1 (pregnancy specific beta-1-glycoprotein 1)
- NSMF (NMDA receptor synaptonuclear signaling and neuronal migration factor)
- WNK4 (WNK lysine deficient protein kinase 4)
- ZNF583 (zinc finger protein 583)
- NKX3-2 (NK3 homeobox 2)
- SLCO1B1 (solute carrier organic anion transporter family member 1B1)
- PTPN1 (protein tyrosine phosphatase non-receptor type 1)
- ENTREP2 (endosomal transmembrane epsin interactor 2)
- LOC152742
- NLRP3 (NLR family pyrin domain containing 3)
- ZNF100 (zinc finger protein 100)
- UNKL (unk like zinc finger)
- TLL2 (tolloid like 2)
- ZDHHC22 (zDHHC palmitoyltransferase 22)
- SPATA22 (spermatogenesis associated 22)
- LOC100289187
- COL13A1 (collagen type XIII alpha 1 chain)
- ZNF267 (zinc finger protein 267)
- ZNF670 (zinc finger protein 670)
- MYH2 (myosin heavy chain 2)
- ZNF92 (zinc finger protein 92)
- CCDC3 (coiled-coil domain containing 3)
- PSG5 (pregnancy specific beta-1-glycoprotein 5)
- ZNF891 (zinc finger protein 891)
- CCN4 (cellular communication network factor 4)
- CCDC152 (coiled-coil domain containing 152)
- ZFP28 (ZFP28 zinc finger protein)
- ALOXE3 (arachidonate epidermal lipoxygenase 3)
- NPPB (natriuretic peptide B)
- KRABD5 (KRAB domain containing 5)
- TIGD6 (tigger transposable element derived 6)
- SUGCT (succinyl-CoA:glutarate-CoA transferase)
- ANKRD18A (ankyrin repeat domain 18A)
- SGPL1 (sphingosine-1-phosphate lyase 1)
- CDK15 (cyclin dependent kinase 15)
- ZNF273 (zinc finger protein 273)
- TRAF6 (TNF receptor associated factor 6)
- MAPK8 (mitogen-activated protein kinase 8)
- IL1RAPL1 (interleukin 1 receptor accessory protein like 1)
- BEAN1 (brain expressed associated with NEDD4 1)
- ZNF404 (zinc finger protein 404)
- SERPINB9P1 (serpin family B member 9 pseudogene 1)
- CD160 (CD160 molecule)
- ADAMTSL4 (ADAMTS like 4)
- VSTM1 (V-set and transmembrane domain containing 1)
- SLC35F3 (solute carrier family 35 member F3)
- KISS1 (KiSS-1 metastasis suppressor)
- CYS1 (cystin 1)
- ZNF470 (zinc finger protein 470)
- NEBL (nebulette)
- PSG9 (pregnancy specific beta-1-glycoprotein 9)
- ZNF527 (zinc finger protein 527)
- GNAT2 (G protein subunit alpha transducin 2)
- DCLK1 (doublecortin like kinase 1)
- SCN5A (sodium voltage-gated channel alpha subunit 5)
- TAS2R10 (taste 2 receptor member 10)
- PRKCE (protein kinase C epsilon)
- IVNS1ABP (influenza virus NS1A binding protein)
- CCDC170 (coiled-coil domain containing 170)
- ZNF566 (zinc finger protein 566)
